Gene list: EEF1G
Organism: Homo sapiens
Source: Harmonizome dataset Hub Proteins Protein-Protein Interactions
Set type: hub protein
Association: protein-hub protein associations from aggregated protein-protein interaction data
Measurement: association by data aggregation
eukaryotic translation elongation factor 1 gamma. This gene encodes a subunit of the elongation factor-1 complex, which is responsible for the enzymatic delivery of aminoacyl tRNAs to the ribosome. This subunit contains an N-terminal glutathione transferase domain, which may be involved in regulating the assembly of multisubunit complexes containing this elongation factor and aminoacyl-tRNA synthetases. [provided by RefSeq, Jul 2008] (NCBI Entrez Gene Database, 1937)
Link: http://www.ncbi.nlm.nih.gov/gene/1937

Genes (93):
SNAPIN, TUBB4A, NCK2, LZTS1, CEP41, CSF1, EID2B, CDK5RAP2, GABARAPL2, RPS28, RGL2, GSTO1, SAT1, CCDC106, PLEKHA4, SUMO2, EGFR, CHFR, MTNR1A, EFNA1, DRD3, DKC1, WDR33, PTPN4, RPL4,
TRIB3, MCRIP2, FEN1, ECH1, PHACTR3, NUP85, EEF1G, TRIM63, SMURF2, FOXG1, MAP1LC3A, OGFOD2, TRIM55, PSMD11, PTPRS, EEF1D, GABARAPL1, VARS1, GADD45G, MCHR2, CDC42, EEF1DP3, GET4, ARIH2, MED31,
MDM2, HARS1, CRELD1, PDCD5, ENOX1, NDRG1, CBX8, CSTF2, MAP1LC3B, HNRNPH3, HMOX2, RAD52, TP53I3, C1orf174, DLEU1, DLG4, SCHIP1, NADK, CCT7, ZNF24, SNRPD2, GRB2, RECQL5, ABCC9, CXCL13,
EEF1B2, GABARAP, HDAC5, YWHAB, JDP2, HLTF, ILF2, RPL4P5, ARF1, TUBB3, KARS1, YWHAG, CARS1, MYC, MVD, LARS1, ADAP2, SKIL
